GO term: regulation of humoral immune response
Species: Drosophila melanogaster
Database: Gene Ontology annotations
Description: Any process that modulates the frequency, rate, or extent of a humoral immune response.
Identifier: GO:0002920
Parent terms: is a regulation of immune response
Regulates: regulates humoral immune response
Child terms with annotated genes: regulation of antimicrobial humoral response (88); negative regulation of humoral immune response (27); positive regulation of humoral immune response (60)
Aspect: biological process
Evidence codes: IMP mutant phenotype

Genes annotated directly (1):
- PGRP-LC (Peptidoglycan recognition protein LC): involved in, IMP PMID:18308747

Further genes annotated to more specific terms (90):
ac, Aos1, Arf1, asrij, asRNA:CR11538, cact, cactin, cad, casp, CG18262, CG4325, CG8046, Cul1, Dark, dgrn, Diap2, Dif, dl, DMAP1, dnr1, Doa, Dredd, Dro, Dsp1, Fadd,
Gbp1, Gprk2, grass, Herc4, IKKbeta, imd, Jra, kay, key, lncRNA:Vinr, lola, lwr, MED25, mir-964, mir-981, mir-9a, mop, Myd88, Ntf-2, nub, p38a, Parp1, Pebp1, PGRP-LB, PGRP-SA,
PGRP-SC1a, PGRP-SC1b, PGRP-SC2, Pitslre, Pli, pll, pnr, psh, Ptip, puf, Pvf2, Pvr, Rel, scny, senju, SkpA, slmb, smog, SPE, sphe, Spn42Dd, Spt6, spz, spz5, Stat92E,
Sting, Sumo, Tab2, Tak1, Tehao, Tl, Toll-7, tub, Uba2, ush, Usp2, velo, Vps15, vvl, wisp
